Factor: ARRB1 (arrestin beta 1) (part 3 of 3)
Species: Homo sapiens
Database: GTRD 20.06
Method: at least one ChIP-seq meta-cluster of the factor in the promoter, -1000 to +100 bp from the transcription start site

Bound genes, continued:
PIGB, PIGBOS1, PIGC, PIGG, PIGH, PIGK, PIGL, PIGN, PIGO, PIGP, PIGQ, PIGT, PIGU, PIH1D1, PIK3C2A, PIK3CA, PIK3CA-DT, PIK3R1, PIK3R2, PIK3R3, PIK3R4, PIKFYVE, PIM1, PIMREG, PINX1,
PIP4K2B, PIP4P2, PIPOX, PISD, PITPNA, PITPNB, PITRM1, PJA2, PJVK, PKD1, PKIB, PKM, PKN2, PKP1, PKP2, PLA2G12A, PLA2G15, PLA2G4C-AS1, PLA2G6, PLAA, PLAC8, PLAGL2, PLCH1, PLCXD2, PLD1,
PLD3, PLD6, PLEC, PLEKHA3, PLEKHA8, PLEKHA8P1, PLEKHF2, PLEKHH1, PLEKHM3, PLIN3, PLK2, PLK3, PLPBP, PLPP3, PLPP6, PLS1, PLSCR1, PLSCR2, PLSCR4, PLXDC1, PM20D2, PMAIP1, PML, PMM1, PMP22,
PMPCB, PMS1, PMS2CL, PMS2P3, PMS2P4, PNISR, PNN, PNP, PNPLA6, PNPLA7, PNPLA8, PNPT1, PNRC1, PNRC1-DT, POC1A, POC5, POFUT1, POFUT2, POGK, POLD1, POLD3, POLDIP2, POLDIP3, POLE, POLE2,
POLE3, POLG, POLG-DT, POLG2, POLH, POLI, POLK, POLL, POLM, POLN, POLQ, POLR1B, POLR1F, POLR1H, POLR1HASP, POLR2B, POLR2C, POLR2E, POLR2F, POLR2G, POLR2H, POLR2I, POLR2J4, POLR2K, POLR3B,
POLR3C, POLR3D, POLR3E, POLR3F, POLR3G, POLR3GL, POLR3K, POLRMT, POM121, POM121C, POMGNT2, POMK, POMP, POMT1, POMT2, PON2, POP1, POP4, POP7, POR, POT1, POTEH, POU2AF3, POU2F1, PPA1,
PPA2, PPARD, PPAT, PPCDC, PPIA, PPIB, PPIF, PPIG, PPIL2, PPIL3, PPIL4, PPIP5K2, PPM1A, PPM1H, PPM1K, PPM1K-DT, PPM1L, PPME1, PPOX, PPP1CB, PPP1R10, PPP1R11, PPP1R12A, PPP1R12C, PPP1R14B,
PPP1R15A, PPP1R1B, PPP1R21, PPP1R35, PPP1R37, PPP1R3C, PPP1R3D, PPP1R42, PPP1R8, PPP2CA, PPP2CB, PPP2R1A, PPP2R2A, PPP2R3B, PPP2R3C, PPP3CA, PPP3CA-DT, PPP3CC, PPP4R2, PPP4R3A, PPP4R3B, PPP4R3B-DT, PPP5D1P, PPP6C, PPP6R1,
PPRC1, PPT1, PPT2, PPT2-EGFL8, PPTC7, PRADC1, PRAF2, PRCC, PRCP, PRDM2, PRDM4, PRDX1, PRDX2, PRDX6, PRELID3BP5, PRELP, PREPL, PRH1, PRH1-PRR4, PRICKLE1, PRIM1, PRIM2, PRKAB1, PRKAR2A, PRKAR2A-AS1,
PRKCD, PRKCE, PRKCH, PRKCI, PRKCSH, PRKCZ, PRKD3, PRKD3-DT, PRKDC, PRKN, PRKRA, PRKRIP1, PRMT2, PRMT3, PRMT5, PRMT5-DT, PRMT7, PRMT9, PRO1804, PRORP, PRORSD1P, PROS1, PRP4K, PRPF31, PRPF38B,
PRPF39, PRPF39-DT, PRPF4, PRPF40A, PRPF6, PRPS2, PRPSAP2, PRR11, PRR29, PRR3, PRR4, PRRC1, PRRC2B, PRRC2C, PRRG2, PRRT1, PRRT3-AS1, PRSS2, PRUNE1, PRXL2B, PSAP, PSCA, PSMA1, PSMA3, PSMA3-AS1,
PSMA5, PSMB1, PSMB3, PSMB4, PSMB6, PSMB7, PSMC1, PSMC2, PSMC3, PSMC4, PSMC6, PSMD1, PSMD11, PSMD12, PSMD13, PSMD14, PSMD14-DT, PSMD3, PSMD4, PSMD5, PSMD6, PSMD7, PSMD7-DT, PSMD9, PSME2,
PSME3, PSME4, PSMF1, PSMG1, PSMG2, PSMG3, PSMG3-AS1, PSMG4, PSPC1, PSPH, PSTK, PSTPIP2, PTBP1, PTBP3, PTCD1, PTCD2, PTCH1, PTDSS2, PTGER4, PTGES3L, PTGES3L-AARSD1, PTGR2, PTGS2, PTK2, PTK2B,
PTP4A2, PTPA, PTPN1, PTPN11, PTPN12, PTPN13, PTPN2, PTPN21, PTPN4, PTPRB, PTPRD, PTPRD-DT, PTPRU, PTRHD1, PTTG1, PTTG1IP, PUM1, PUM3, PURA, PURB, PURG, PUS1, PUS10, PUS3, PUS7L,
PUSL1, PVT1, PWP1, PXK, PXMP2, PXN-AS1, PYCR3, PYGO2, PYURF, QNG1, QRICH1, QTRT1, QTRT2, R3HCC1, R3HCC1L, R3HDM2, R3HDM2-DT, RAB11A, RAB13, RAB14, RAB18, RAB1A, RAB20, RAB21, RAB22A,
RAB27A, RAB27B, RAB2B, RAB30, RAB30-DT, RAB37, RAB3C, RAB3D, RAB3GAP2, RAB3IL1, RAB40B, RAB40C, RAB5A, RAB5C, RAB5IF, RAB6A, RAB8A, RAB9A, RABEP1, RABEP2, RABGAP1L, RABGEF1, RABGGTA, RABGGTB, RABIF,
RAC1, RAC3, RACGAP1, RAD1, RAD18, RAD21, RAD23A, RAD23B, RAD50, RAD51AP1, RAD51C, RAD52, RAD54L, RAD9A, RAET1E, RAET1K, RAF1, RAG1, RALA, RALGAPA1, RALGAPA2, RALGAPB, RAMAC, RANBP1, RANBP10,
RANBP2, RANBP3, RANBP3-DT, RANBP6, RANGAP1, RAP1B, RAP1GDS1, RAP2A, RARS1, RASA1, RASD1, RASGRP3, RASL11A, RASSF1, RASSF1-AS1, RB1CC1, RBAK, RBAK-RBAKDN, RBBP4, RBBP5, RBBP6, RBBP8, RBBP9, RBFOX2, RBKS,
RBL2, RBM12, RBM12B, RBM12B-DT, RBM14, RBM15B, RBM17, RBM18, RBM19, RBM22, RBM25, RBM28, RBM33, RBM33-DT, RBM39, RBM42, RBM45, RBM48, RBM5, RBM6, RBM7, RBPJ, RBSN, RBX1, RC3H1,
RC3H1-DT, RC3H2, RCBTB2, RCC2, RCE1, RCHY1, RCN1, RCN2, RDH10-AS1, RDH11, RDM1, RDM1P5, REEP4, REL, REL-DT, RELB, RELCH, RELL1, RELN, RELT, RER1, RERE, RESF1, RETREG2, RETSAT,
REV1, REXO2, REXO4, REXO5, RFC1, RFC3, RFC4, RFC5, RFESD, RFFL, RFK, RFPL2, RFT1, RFX2, RFX3, RFXANK, RGL1, RGS10, RGS2, RGS3, RGS5, RHBDD1, RHBDD2, RHBDD3, RHOA,
RHOBTB2-AS1, RHOF, RHOT2, RIC3, RIC3-DT, RIC8A, RIC8B, RIDA, RIMKLB, RIMOC1, RINT1, RIOK1, RIOK2, RIOK3, RIOX1, RIOX2, RIPK2, RLF, RLIG1, RMDN1, RMDN3, RMI1, RMND1, RMND5B, RMP24,
RN7SK, RN7SKP175, RN7SKP54, RN7SL1, RN7SL2, RN7SL521P, RN7SL688P, RN7SL736P, RNA5SP146, RNA5SP155, RNA5SP158, RNA5SP21, RNA5SP535, RNA5SP90, RNASEH1, RNASEH1-DT, RNASEK, RNASEK-C17orf49, RNASET2, RNF11, RNF111, RNF115, RNF122, RNF123, RNF130,
RNF135, RNF139, RNF139-DT, RNF14, RNF141, RNF144A, RNF144B, RNF146, RNF149, RNF166, RNF167, RNF168, RNF170, RNF19A, RNF19B, RNF216, RNF31, RNF32, RNF32-DT, RNF43, RNF5, RNF6, RNF7, RNFT2, RNGTT,
RNMT, RNPEP, RNPS1, RNU11, RNU12, RNU2-17P, RNU2-63P, RNU4-1, RNU6-1110P, RNU6-1322P, RNU6-287P, RNU6-7, RNU6-8, RNU6-92P, RNU7-103P, RNU7-27P, RNU7-50P, RNVU1-14, RNVU1-19, RNVU1-2, RNVU1-21, RNVU1-22, RNVU1-27, RNVU1-28, RNVU1-2A,
RNVU1-31, RNVU1-6, RO60, ROPN1L, ROR1, RORA-AS1, RORC, RPA1, RPA2, RPA3, RPAP1, RPAP2, RPAP3, RPGRIP1L, RPIA, RPL10, RPL10A, RPL10P15, RPL11, RPL12, RPL13, RPL13A, RPL14, RPL15, RPL18,
RPL18A, RPL21, RPL22, RPL22L1, RPL23AP79, RPL24, RPL26, RPL26L1, RPL26L1-AS1, RPL27, RPL27A, RPL28, RPL29, RPL3, RPL31, RPL32, RPL34, RPL34-DT, RPL35A, RPL36, RPL36A, RPL36A-HNRNPH2, RPL37, RPL37A, RPL37A-DT,
RPL38, RPL5, RPL6, RPL7L1, RPL8, RPL9, RPLP0, RPLP0P2, RPLP1, RPLP2, RPP14, RPP25L, RPP30, RPP40, RPPH1, RPS10, RPS10-NUDT3, RPS11, RPS12, RPS13, RPS14P10, RPS15, RPS15A, RPS15AP19, RPS16,
RPS17, RPS18, RPS20, RPS21, RPS21-DT, RPS24, RPS26, RPS27, RPS27A, RPS28, RPS29, RPS3, RPS3A, RPS6, RPS6KA2, RPS6KA5, RPS6KB1, RPS6KB2, RPS7, RPS8, RPS9, RPSAP31, RPTOR, RPUSD2, RPUSD3,
RPUSD4, RRAGA, RRAGC, RRAGC-DT, RRAS, RRM1, RRN3, RRP1, RRP12, RRP15, RRP1B, RRP36, RRP8, RRP9, RRS1, RRS1-DT, RSBN1L, RSF1, RSL1D1, RSL24D1, RSPH1, RSPH1-DT, RSPH14, RSPH3, RSRC1,
RSRP1, RSU1, RTCA, RTEL1, RTF2, RTKN2, RTL10, RTL8C, RTN1, RTN3, RTN4, RTTN, RUBCN, RUFY1, RUNDC1, RUSF1, RUSF1-DT, RWDD1, RWDD2A, RWDD2B, RWDD4, RYK, S100A1, S100A11, S100A13,
S100PBP, SAAL1, SACM1L, SACS, SAE1, SAFB, SAFB2, SAMD4A, SAMD4B, SAMD8, SAMHD1, SAMM50, SANBR, SAP18, SAP30, SAP30-DT, SAR1B, SARAF, SARM1, SARS2, SART1, SASS6, SAV1, SAXO1, SAXO5,
SAYSD1, SBDSP1, SCAF1, SCAF11, SCAI, SCAMP1, SCAMP1-AS1, SCAMP3, SCAMP4, SCAND1, SCAP, SCAPER, SCARB2, SCARNA16, SCARNA2, SCCPDH, SCFD1, SCFD2, SCLT1, SCN5A, SCNN1G, SCO1, SCO2, SCP2, SCPEP1,
SCRN3, SDAD1P1, SDC2, SDCBP, SDCBP2-AS1, SDE2, SDF2, SDHA, SDHAF2, SDHAF3, SDHAF4, SDHB, SDHC, SDHD, SDK1, SDR39U1, SDSL, SEC11A, SEC11C, SEC13, SEC14L1, SEC22A, SEC22B, SEC22C, SEC23A,
SEC23A-AS1, SEC23IP, SEC31A, SEC61A1, SEC61B, SEC61G, SEC61G-DT, SEC62, SEC63, SECISBP2, SECISBP2L, SEH1L, SELENOH, SELENOI, SELENOK, SELENOM, SELENOS, SELENOT, SEM1, SEMA3B, SEMA3C, SEMA3D, SEMA3E, SEMA4B, SEMA6A,
SENP2, SENP3, SENP5, SENP8, SEPSECS, SEPTIN11, SEPTIN2, SEPTIN7, SEPTIN7-DT, SEPTIN7P13, SEPTIN7P2, SERBP1, SERF2, SERHL2, SERINC3, SERP1, SERPIND1, SERPINI1, SERTAD1, SERTAD2, SERTAD3, SERTAD3-AS1, SESN1, SETD1A, SETD3,
SETD5, SETD9, SETDB1, SETDB2, SETMAR, SF3A3, SF3B1, SF3B2, SF3B3, SF3B4, SF3B5, SF3B6, SFI1, SFPQ, SFR1, SFT2D1, SFT2D2, SFXN2, SGCB, SGF29, SGK3, SGMS1, SGO1, SGO2, SGSM3,
SGTA, SH2B1, SH2D3C, SH2D6, SH3GL1, SH3RF1, SH3YL1, SHARPIN, SHB, SHC4, SHLD3, SHMT1, SHPRH, SHROOM3, SIAH1, SIDT2, SIK2, SIKE1, SIL1, SIPA1L1-AS1, SIPA1L3, SIRAL1, SIRAL2, SIRT1, SIRT2,
SIRT3, SIRT5, SIRT6, SIX1, SIX5, SKA1, SKA2, SKA3, SKIC3, SKIC8, SKIL, SKP2, SLAIN2, SLC10A7, SLC11A1, SLC11A2, SLC16A1, SLC16A7, SLC17A5, SLC19A2, SLC1A3, SLC20A2, SLC22A2, SLC22A23, SLC24A1,
SLC25A11, SLC25A12, SLC25A13, SLC25A16, SLC25A19, SLC25A21, SLC25A24, SLC25A26, SLC25A29, SLC25A32, SLC25A36, SLC25A39, SLC25A39P2, SLC25A40, SLC25A45, SLC25A51, SLC27A5, SLC28A2-AS1, SLC2A1, SLC2A1-DT, SLC2A11, SLC2A4RG, SLC30A5, SLC30A6, SLC30A6-DT,
SLC30A7, SLC31A1, SLC33A1, SLC35A1, SLC35A3, SLC35A5, SLC35B1, SLC35B3, SLC35B4, SLC35D2, SLC35E1, SLC35E2B, SLC35E3, SLC35F5, SLC35G1, SLC36A1, SLC37A2, SLC37A3, SLC37A4, SLC38A1, SLC38A10, SLC38A11, SLC38A6, SLC38A7, SLC39A10,
SLC39A11, SLC39A13, SLC39A6, SLC39A8, SLC3A2, SLC43A1, SLC44A1, SLC44A2, SLC44A4, SLC46A3, SLC4A1AP, SLC4A7, SLC52A3, SLC5A1, SLC5A3, SLC60A1, SLC60A2, SLC60A2-DT, SLC6A6, SLC9A1, SLC9B1, SLF1, SLK, SLMAP, SLTM,
SLU7, SLX9, SMAD2, SMAD3-AS1, SMAD4, SMAP1, SMARCA2, SMARCA5, SMARCC1, SMARCC2, SMARCD2, SMARCD3, SMC4, SMC5, SMCO4, SMDT1, SMG1, SMG1P3, SMG5, SMG6, SMG7, SMG7-AS1, SMG8, SMG9, SMIM12,
SMIM13, SMIM14, SMIM14-DT, SMIM15, SMIM2-AS1, SMIM26, SMIM29, SMIM30, SMNDC1, SMPD4, SMTN, SMU1, SMURF1, SMYD4, SNAI2, SNAI3-AS1, SNAP23, SNAP25-AS1, SNAP29, SNAP47, SNAPC1, SNAPC2, SNAPC3, SNAPC4, SNAPC5,
SND1, SNF8, SNHG1, SNHG11, SNHG12, SNHG15, SNHG16, SNHG17, SNHG19, SNHG20, SNHG21, SNHG25, SNHG29, SNHG31, SNHG33, SNHG5, SNHG7, SNHG8, SNORA13, SNORA14B, SNORA16A, SNORA24, SNORA48, SNORA50C, SNORD101,
SNORD104, SNORD118, SNORD12C, SNORD15A, SNORD1C, SNORD2, SNORD25, SNORD26, SNORD27, SNORD34, SNORD35A, SNORD43, SNORD45C, SNORD46, SNORD50B, SNORD54, SNORD55, SNORD59A, SNORD60, SNORD7, SNORD71, SNORD84, SNRNP25, SNRNP40, SNRNP48,
SNRNP70, SNRPA1, SNRPA1-DT, SNRPB, SNRPB2, SNRPC, SNRPD1, SNRPD3, SNRPE, SNRPF, SNRPF-DT, SNRPN, SNU13, SNUPN, SNX1, SNX11, SNX13, SNX14, SNX17, SNX18, SNX19, SNX2, SNX3, SNX30, SNX30-DT,
SNX33, SNX5, SNX6, SOCS2, SOCS4, SOD2, SOD3, SORBS2, SORD, SOS1, SOX2-OT, SP1, SP100, SP4, SPACA5, SPAG1, SPAG16, SPAG5, SPAG7, SPAG9, SPART, SPAST, SPATA2, SPATA4, SPATA41,
SPATA7, SPCS2, SPCS3, SPCS3-AS1, SPDL1, SPECC1, SPECC1L, SPECC1L-ADORA2A, SPEN, SPG11, SPG21, SPHK2, SPIN1, SPIN2B, SPINT2, SPNS1, SPOCK1, SPOP, SPPL2A, SPPL2B, SPPL3, SPRING1, SPRTN, SPRY1, SPRY2,
SPRY4, SPRYD4, SPRYD7, SPTAN1, SPTBN1, SPTBN4, SPTLC1, SPTY2D1, SQOR, SQSTM1, SRA1, SRCAP, SRD5A3-AS1, SREBF2, SREK1IP1, SRFBP1, SRGAP1, SRGAP3, SRP19, SRP54, SRP68, SRP72, SRP72P2, SRP9, SRPRB,
SRR, SRRD, SRRM1, SRRM3, SRRM5, SRSF1, SRSF11, SRSF2, SRSF3, SRSF4, SRSF5, SRSF7, SRSF9, SS18L2, SSB, SSBP1, SSBP2, SSC4D, SSH1, SSNA1, SSR1, SSR3, SSR4, SSU72, SSU72-AS1,
ST13, ST20, ST20-MTHFS, ST3GAL1, ST3GAL6, ST6GAL1, ST6GALNAC1, ST7L, ST8SIA6-AS1, STAG1, STAG1-DT, STAG2, STAG3L4, STAG3L5P, STAM, STAM-DT, STAM2, STARD13, STARD3, STARD3NL, STARD5, STARD8, STARD9, STAT1, STAT2,
STAT3, STAT6, STAU1, STEAP1, STEAP2, STEAP2-AS1, STEEP1, STIM1, STIMATE, STIMATE-MUSTN1, STIP1, STK11, STK16, STK17B, STK25, STK32C, STK4, STK4-DT, STMN1, STMN3, STMP1, STOML1, STOML2, STOX2, STPG1,
STPG2, STRADA, STRAP, STRN3, STT3B, STX10, STX12, STX16, STX16-NPEPL1, STX18, STX18-AS1, STXBP3, STXBP4, STXBP5L, STYX, STYXL1, SUB1, SUCLA2, SUCLA2-AS1, SUDS3, SUGCT, SUGT1, SUGT1-DT, SUGT1P3, SUGT1P4-STRA6LP,
SUGT1P4-STRA6LP-CCDC180, SULT2B1, SUMF2, SUMO4, SUOX, SUPT20H, SUPT3H, SUPT4H1, SUPT5H, SUPT6H, SUPT7L, SUPV3L1, SURF6, SVBP, SVIP, SWT1, SYCE2, SYCP2, SYK, SYMPK, SYN2, SYN3, SYNCRIP, SYNE1, SYNJ1,
SYNJ2, SYNM, SYNPO2, SYNRG, SYP, SYPL1, SYT17, SYTL1, SYTL2, SYVN1, SZRD1, TAB1, TACO1, TADA1, TAF10, TAF11, TAF12, TAF13, TAF15, TAF1D, TAF2, TAF3, TAF4B, TAF5, TAF5L,
TAFA2, TAFA4, TAGAP-AS1, TAL1, TALDO1, TAMM41, TANC1, TANK, TAOK1, TAOK2, TAP2, TARBP2, TARS1, TARS2, TARS3, TAS1R1, TASOR2, TATDN1, TATDN2, TATDN3, TAX1BP1, TAX1BP1-AS1, TBC1D10B, TBC1D12, TBC1D13,
TBC1D19, TBC1D20, TBC1D22A, TBC1D23, TBC1D32, TBC1D8, TBC1D9, TBCB, TBCCD1, TBCEL, TBCK, TBK1, TBL1X, TBL2, TBL3, TBP, TBPL1, TCAIM, TCEA1, TCEANC2, TCF12, TCF4, TCFL5, TCHP, TCN2,
TCP11L2, TCTA, TCTN1, TDG, TDP2, TDRD7, TECPR2, TECR, TEF, TEFM, Telomerase-vert, TENM3, TENT2, TENT4B, TEP1, TERC, TERF2, TESK2, TESMIN, TET3, TEX14, TEX2, TEX22, TEX261, TEX38,
TEX9, TFAM, TFAP2A, TFB1M, TFB2M, TFDP2, TFEB, TFF3, TFG, TFIP11, TFIP11-DT, TFPT, TFRC, TGDS, TGFBR3, TGS1, THAP1, THAP10, THAP11, THAP12, THAP2, THAP4, THAP5, THAP6, THAP7,
THAP7-AS1, THAP8, THEM4, THEM6, THNSL1, THOC1, THOC2, THOC5, THOC6, THRAP3, THUMPD1, THUMPD2, THUMPD3, THYN1, TIA1, TIGD1, TIGD4, TIGD6, TIGD7, TIMCC, TIMM10, TIMM10B, TIMM17A, TIMM21, TIMM22,
TIMM29, TIMM44, TIMM50, TIMM8B, TIMM9, TIMMDC1, TIPARP, TIPIN, TIPRL, TJP3, TK1, TKFC, TLCD1, TLCD3B, TLE5, TLN1, TLN2, TLR4, TM2D1, TM4SF1, TM4SF1-AS1, TM4SF19-AS1, TM7SF3, TM9SF1, TM9SF2,
TM9SF4, TMA16, TMA7, TMBIM4, TMBIM6, TMCO1, TMCO6, TMED10, TMED2, TMED4, TMED5, TMED7, TMED7-TICAM2, TMED9, TMEM101, TMEM105, TMEM106C, TMEM120B, TMEM126A, TMEM126B, TMEM127, TMEM128, TMEM131, TMEM134, TMEM14A,
TMEM14C, TMEM165, TMEM167B, TMEM167B-DT, TMEM168, TMEM170A, TMEM170B, TMEM175, TMEM179B, TMEM183A, TMEM184C, TMEM186, TMEM198B, TMEM201, TMEM203, TMEM208, TMEM209, TMEM216, TMEM222, TMEM230, TMEM231, TMEM237, TMEM242, TMEM245, TMEM248,
TMEM250, TMEM260, TMEM267, TMEM30A-DT, TMEM39A, TMEM41A, TMEM41B, TMEM42, TMEM50B, TMEM59, TMEM67, TMEM68, TMEM69, TMEM79, TMEM87A, TMEM87B, TMEM97, TMEM9B, TMF1, TMOD3, TMPO, TMPRSS12, TMTC3, TMTC4, TMX1,
TMX2, TMX2-CTNND1, TMX4, TNFAIP1, TNFAIP8, TNFRSF10A, TNFRSF10A-DT, TNFRSF19, TNFRSF21, TNFSF12, TNIK, TNK2, TNKS2, TNKS2-DT, TNNC1, TNPO1, TNPO2, TNPO3, TNRC6B, TNRC6C, TNS1, TNS2-AS1, TOB1, TOB1-AS1, TOB2,
TOE1, TOLLIP, TOM1L1, TOMM20, TOMM22, TOMM34, TOMM5, TOMM6, TOMM7, TOP1, TOP3B, TOP6BL, TOPBP1, TOR1A, TOR1AIP1, TOR1AIP2, TOX4, TP53, TP53BP1, TP53INP1, TP53RK, TP53TG1, TPCN1, TPD52, TPD52L1,
TPD52L2, TPI1P2, TPK1, TPM1, TPM3, TPMT, TPP1, TPP2, TPPP, TPR, TPRA1, TPST1, TPT1, TPX2, TRA2A, TRA2B, TRABD2B, TRAF6, TRAF7, TRAIP, TRAJ7, TRAM1, TRAM2, TRAM2-AS1, TRAPPC11,
TRAPPC13, TRAPPC14, TRAPPC2, TRAPPC2B, TRAPPC2L, TRAPPC3, TRAPPC5, TRAPPC8, TRAPPC9, TRBV13, TRCR1, TRDMT1, TREX1, TRGV1, TRIAP1, TRIB3, TRIM14, TRIM23, TRIM24, TRIM3, TRIM33, TRIM36, TRIM37, TRIM39, TRIM4,
TRIM46, TRIM5, TRIM52, TRIM56, TRIM62, TRIM68, TRIP11, TRIP4, TRIQK, TRIR, TRIT1, TRMO, TRMT1, TRMT10A, TRMT10C, TRMT13, TRMT1L, TRMT2A, TRMT44, TRMT5, TRMT61B, TRMU, TRNAU1AP, TRNP1, TRNT1,
TRPC4AP, TRPC7, TRPM4, TRPM7, TRUB1, TRUB2, TSACC, TSC1, TSC2, TSC22D4, TSEN15, TSEN2, TSFM, TSG101, TSHZ2, TSLIG1, TSLIG3B, TSN, TSNAX, TSNAX-DISC1, TSNAX-DT, TSNAXIP1, TSPAN10, TSPAN12, TSPAN13,
TSPAN14, TSPAN3, TSPAN9, TSPO, TSR2, TSR3, TSSK6, TSTD2, TTBK2, TTC1, TTC13, TTC14, TTC14-DT, TTC17, TTC19, TTC21A, TTC21B, TTC23L, TTC23L-AS1, TTC28-AS1, TTC3, TTC32, TTC39A, TTC39C, TTC4,
TTC41P, TTC5, TTC8, TTF1, TTF2, TTI2, TTLL11, TTLL12, TTLL4, TTLL5, TTPAL, TUBA1B, TUBB, TUBB2A, TUBD1, TUBE1, TUBG2, TUBGCP3, TUBGCP5, TUBGCP6, TUFM, TUFT1, TUT1, TUT4, TUT7,
TVP23B, TWF1, TWSG1, TWSG1-DT, TXNDC11, TXNDC12, TXNDC15, TXNDC17, TXNDC5, TXNDC9, TXNIP, TXNL1, TXNL4A, TXNRD1, TYK2, TYW1B, TYW3, TYW5, TZMP1, U2AF2, U2SURP, U2SURP-AS1, UBA1, UBA2, UBA3,
UBA5, UBA6, UBA6-DT, UBAC2, UBAC2-AS1, UBAP2L, UBB, UBC, UBE2B, UBE2D2, UBE2D3, UBE2G1, UBE2H, UBE2I, UBE2J1, UBE2K, UBE2L6, UBE2Q1, UBE2R2, UBE2V1, UBE2V2, UBE2W, UBE2Z, UBE3A, UBE3B,
UBE3D, UBE4A, UBE4B, UBIAD1, UBL3, UBL5, UBL7, UBN2, UBOX5, UBQLN1, UBQLN1-AS1, UBR1, UBR2, UBR4, UBXN1, UBXN2A, UBXN2B, UBXN4, UBXN6, UBXN7, UCHL3, UCHL5, UCK2, UFL1, UFM1,
UFSP1, UFSP2, UGCG, UGDH, UGDH-AS1, UGGT1, UGGT2, UGP2, UIMC1, ULK2, ULK4, UMAD1, UMPS, UNC13B, UNC50, UNC5A, UNC5B, UNC79, UNC80, UNK, UPF1, UPF2, UPF3A, UQCC2, UQCC3,
UQCC4, UQCC6, UQCR10, UQCRB, UQCRC1, UQCRC2, UQCRFS1-DT, UQCRQ, URB2, URGCP, URM1, UROD, UROS, USB1, USF3, USO1, USP12, USP13, USP15, USP20, USP27X, USP27X-DT, USP28, USP3, USP3-AS1,
USP30, USP31, USP32, USP36, USP38, USP39, USP4, USP40, USP42, USP45, USP48, USP49, USP53, USP54, USP8, USP9X, USPL1, UTP11, UTP15, UTP18, UTP23, UTP25, UTP3, UTP6, UTRN,
UXS1, VAC14, VAMP1, VAMP4, VAMP7, VAMP8, VANGL2, VAPA, VAPB, VARS1, VARS2, VASP, VCF1, VCPIP1, VCPKMT, VDAC3, VEPH1, VEZT, VGLL4, VHL, VIM, VIRMA, VIRMA-DT, VKORC1, VMA12,
VMA22, VPS11, VPS13A, VPS13C, VPS13D, VPS25, VPS26A, VPS26B, VPS26C, VPS33A, VPS35L, VPS36, VPS37A, VPS37B, VPS45, VPS4A, VPS4B, VPS50, VPS51, VPS52, VPS53, VPS54, VPS72, VPS8, VRK2,
VRTN, VSIG10, VSTM2A, VTA1, VTI1A, VTRNA1-3, VWA7, VWC2L, WARS2, WARS2-AS1, WASF2, WASH3P, WASHC2A, WASHC2C, WASHC2FP, WASHC3, WASHC4, WASHC5, WASL, WASL-DT, WBP1, WBP2, WBP4, WDFY1, WDFY2,
WDFY3, WDFY3-AS2, WDHD1, WDR1, WDR11, WDR11-DT, WDR18, WDR19, WDR24, WDR26, WDR3, WDR31, WDR33, WDR35, WDR35-DT, WDR36, WDR37, WDR38, WDR4, WDR41, WDR43, WDR45B, WDR48, WDR53, WDR55,
WDR5B-DT, WDR62, WDR70, WDR74, WDR75, WDR76, WDR81, WDR87, WEE2-AS1, WFDC3, WHAMM, WHRN, WIPF2, WIPI2, WIZ, WLS, WNT11, WNT2B, WNT5B, WRAP53, WRN, WRNIP1, WSB1, WSCD1, WTAP,
WWOX, WWP1, XAB2, XBP1, XKR9, XPA, XPNPEP3, XPO5, XPO7, XPOT, XPOTP1, XPR1, XRCC1, XRCC2, XRCC6, XRN1, XRN2, XRRA1, XTBD1, XYLB, YARS1, YBX3, YDJC, YIPF2, YJU2,
YJU2B, YLPM1, YOD1, YPEL1, YTHDC1, YTHDF1, YWHAB, YWHAE, YWHAG, YWHAH, YWHAQ, YWHAQP5, YY1, YY1AP1, Y_RNA, Z93241.1, Z93930.2, Z94721.1, Z95114.4, Z99572.1, ZAR1L, ZBBX, ZBED11, ZBED5, ZBED5-AS1,
ZBED6, ZBED8L, ZBTB11, ZBTB17, ZBTB18, ZBTB20, ZBTB20-AS4, ZBTB24, ZBTB26, ZBTB35, ZBTB37, ZBTB38, ZBTB40, ZBTB41, ZBTB45, ZBTB49, ZC2HC1A, ZC3H10, ZC3H11A, ZC3H13, ZC3H14, ZC3H15, ZC3H18, ZC3H3, ZC3H4,
ZC3H7B, ZC3H8, ZC3HAV1, ZC3HAV1L, ZC3HC1, ZCCHC10, ZCCHC17, ZCCHC4, ZCCHC8, ZCCHC9, ZCWPW1, ZCWPW2, ZDHHC21, ZDHHC6, ZER1, ZFAND2A, ZFAND2A-DT, ZFAND2B, ZFAND3, ZFAND3-DT, ZFAND6, ZFAS1, ZFC3H1, ZFP1, ZFP30,
ZFP36L2, ZFP37, ZFP69B, ZFP82, ZFPL1, ZFR, ZFTRAF1, ZFYVE1, ZFYVE16, ZFYVE19, ZFYVE26, ZFYVE27, ZFYVE9, ZGPAT, ZGRF1, ZHX1, ZHX1-C8orf76, ZKSCAN1, ZKSCAN2, ZKSCAN2-DT, ZKSCAN5, ZKSCAN8, ZMAT2, ZMAT3, ZMAT5,
ZMPSTE24, ZMYM1, ZMYM4, ZMYM6, ZMYND11, ZNF10, ZNF100, ZNF106, ZNF112, ZNF12, ZNF133, ZNF135, ZNF138, ZNF14, ZNF140, ZNF146, ZNF148, ZNF155, ZNF16, ZNF165, ZNF169, ZNF17, ZNF174, ZNF177, ZNF182,
ZNF184, ZNF185, ZNF189, ZNF19, ZNF2, ZNF20, ZNF202, ZNF205, ZNF207, ZNF212, ZNF213, ZNF213-AS1, ZNF219, ZNF223, ZNF224, ZNF225, ZNF225-AS1, ZNF226, ZNF229, ZNF23, ZNF230, ZNF230-DT, ZNF232, ZNF232-AS1, ZNF233,
ZNF235, ZNF248, ZNF25, ZNF25-DT, ZNF251, ZNF26, ZNF260, ZNF266, ZNF271P, ZNF277, ZNF280D, ZNF281, ZNF282, ZNF284, ZNF285, ZNF286A, ZNF286B, ZNF292, ZNF3, ZNF30, ZNF300, ZNF300P1, ZNF304, ZNF317, ZNF319,
ZNF32, ZNF320, ZNF321P, ZNF324, ZNF324B, ZNF326, ZNF329, ZNF331, ZNF337, ZNF33A, ZNF33B, ZNF341-AS1, ZNF347, ZNF350, ZNF354A, ZNF354B, ZNF354C, ZNF37A, ZNF37BP, ZNF382, ZNF383, ZNF385A, ZNF391, ZNF394, ZNF398,
ZNF407, ZNF407-AS1, ZNF408, ZNF410, ZNF414, ZNF420, ZNF425, ZNF426, ZNF426-DT, ZNF438, ZNF440, ZNF442, ZNF443, ZNF444, ZNF446, ZNF449, ZNF45, ZNF451, ZNF460, ZNF460-AS1, ZNF461, ZNF470, ZNF470-DT, ZNF483, ZNF484,
ZNF485, ZNF487, ZNF490, ZNF491, ZNF500, ZNF501, ZNF503, ZNF503-AS2, ZNF510, ZNF511, ZNF513, ZNF514, ZNF518A, ZNF524, ZNF525, ZNF527, ZNF528, ZNF528-AS1, ZNF529, ZNF540, ZNF542P, ZNF547, ZNF548, ZNF549, ZNF550,
ZNF555, ZNF558, ZNF559, ZNF559-ZNF177, ZNF561, ZNF561-AS1, ZNF563, ZNF564, ZNF565, ZNF566, ZNF566-AS1, ZNF567, ZNF568, ZNF569, ZNF56P, ZNF57, ZNF570, ZNF571, ZNF571-AS1, ZNF572, ZNF573, ZNF575, ZNF576, ZNF580, ZNF581,
ZNF582, ZNF582-DT, ZNF583, ZNF585A, ZNF585B, ZNF586, ZNF593, ZNF594, ZNF594-DT, ZNF599, ZNF607, ZNF609, ZNF611, ZNF613, ZNF614, ZNF615, ZNF621, ZNF624, ZNF627, ZNF638, ZNF654, ZNF655, ZNF669, ZNF671, ZNF672,
ZNF674, ZNF674-AS1, ZNF677, ZNF682, ZNF687, ZNF687-AS1, ZNF696, ZNF697, ZNF699, ZNF700, ZNF701, ZNF706, ZNF713, ZNF721, ZNF724, ZNF736, ZNF740, ZNF746, ZNF749, ZNF750, ZNF75A, ZNF75D, ZNF76, ZNF765, ZNF767P,
ZNF77, ZNF770, ZNF775, ZNF780A, ZNF781, ZNF783, ZNF785, ZNF786, ZNF79, ZNF791, ZNF793, ZNF793-AS1, ZNF800, ZNF805, ZNF808, ZNF81, ZNF813, ZNF821, ZNF827, ZNF829, ZNF830, ZNF839, ZNF84, ZNF84-DT, ZNF843,
ZNF850-DT, ZNF860, ZNF862, ZNF875, ZNF879, ZNF880, ZNF892, ZNF91, ZNFX1, ZNHIT3, ZNHIT6, ZNRD2, ZNRF3, ZRANB2, ZRANB2-DT, ZSCAN1, ZSCAN2, ZSCAN20, ZSCAN22, ZSCAN25, ZSCAN30, ZSCAN32, ZSCAN9, ZSWIM1, ZSWIM2,
ZSWIM7, ZW10, ZWINT, ZZEF1, ZZZ3
